# RNA binding

Organism: Candida albicans SC5314
Source: Gene Ontology annotations
Aspect: molecular function
Further genes annotated only to more specific terms: 304
Evidence codes: IBA biological aspect of ancestor; IDA direct assay; IEA electronic annotation; IGI genetic interaction; IMP mutant phenotype; ISO sequence orthology

Binding to an RNA molecule or a portion thereof.

Genes annotated directly (11):
- AEP3: enables, IMP PMID:39073444
- DCR1 (ribonuclease III): enables, IMP PMID:38625945
- DOM34: enables, IDA PMID:27768707
- PAP1 (polynucleotide adenylyltransferase): enables, IDA PMID:17410550; IEA
- PPR11: enables, IMP PMID:39073444
- PPR13: enables, IMP PMID:39073444
- PPR4: enables, IMP PMID:39073444
- PPR7: enables, IMP PMID:39073444
- PRP42 (mRNA splicing protein): enables, ISO PMID:17956975
- SMX4 (U4/U6-U5 snRNP complex subunit): contributes to, IGI with SGD:S000006434 PMID:20949076
- SNR6 (ncRNA): enables, ISO PMID:17956975

Genes annotated directly: enables, IEA (110):
TIF11, CAALFM_CR08900CA, RPS4A, CAALFM_CR04300WA, SUI2, TRY2, PRP8, GBP2, CAALFM_C504290CA, RNY11, MPT5, CAALFM_C104990CA, NOT4, CAALFM_CR08080WA, RPS5, NHP2, CAALFM_C110620WA, CAALFM_C111280WA, CAALFM_C305290CA, RIB2, CAALFM_C500030WA, MSL5, AGO1, CAALFM_C403830WA, RPS18,
CAALFM_CR04170WA, RPS15, CAALFM_C505250CA, TRM1, NPL3, CAALFM_C103830CA, CAALFM_C400880WA, CAALFM_C406950WA, RPS9B, EIF4E, RBT7, CAALFM_C300130CA, CAALFM_C105220CA, CAALFM_C305540CA, PUF3, PIF1, NOP4, CAALFM_CR00460CA, CAALFM_C700250CA, CAALFM_C406170CA, NRP1, CAALFM_C504470CA, CAALFM_C206320WA, PUS4, CAALFM_C203550CA,
FRS1, CAALFM_C101850CA, CAALFM_C110190WA, CAALFM_CR08400CA, SBP1, RNH35, DCP2, CAALFM_C112350WA, CAALFM_CR10410CA, SKI2, TIF35, CAALFM_C300730WA, CAALFM_C306970WA, CAALFM_C210810WA, CAALFM_C104790WA, CAALFM_C602350CA, CAALFM_C703400CA, CAALFM_C100200CA, CAALFM_C101590CA, CAALFM_CR07760WA, PRT1, CAALFM_C302020WA, CAALFM_C111050WA, PUS7, CAALFM_CR04140WA,
CAALFM_C601050WA, RPS21, CAALFM_C204820WA, PRP24, PRO1, NOP6, SSD1, NIP1, CAALFM_C209650WA, CAALFM_C700130WA, GCR3, CAALFM_C107050CA, RPS20, KRR1, PAPALPHA, CAALFM_C305160CA, RPS42, CAALFM_C501300CA, PIN4, CAALFM_C502500CA, WHI3, CAALFM_C602690CA, CAALFM_C603380WA, CAALFM_C504260WA, CAALFM_C103370WA,
MSU1, PBP2, CAALFM_C107570CA, CAALFM_C205160CA, PSP2, RPS3, NIP7, CAALFM_C501610WA, CAALFM_C110470WA, CAALFM_C104120CA

Genes annotated directly: enables, IEA; IBA (18):
CAALFM_C204120CA, CAALFM_C300450CA, CAALFM_C304810CA, CAALFM_C305880CA, CAALFM_C307100CA, CAALFM_C307690CA, CAALFM_C403740WA, CAALFM_C603910CA, CWC22, NAM7, NAM8, NOP1, NOP13, NOP15, RPL10A, RPL19A, SGD1, SLR1

Genes annotated directly: enables, IBA (84):
BMS1, BRR2, CAALFM_C101160CA, CAALFM_C104040CA, CAALFM_C105720WA, CAALFM_C107960WA, CAALFM_C109280WA, CAALFM_C109790CA, CAALFM_C110970WA, CAALFM_C111910WA, CAALFM_C112630CA, CAALFM_C200410CA, CAALFM_C202540WA, CAALFM_C204700CA, CAALFM_C206230WA, CAALFM_C206660WA, CAALFM_C207680WA, CAALFM_C208180CA, CAALFM_C301560WA, CAALFM_C303260WA, CAALFM_C304230WA, CAALFM_C306440WA, CAALFM_C306830CA, CAALFM_C400740WA, CAALFM_C401280CA,
CAALFM_C402090CA, CAALFM_C404390WA, CAALFM_C404870CA, CAALFM_C405180CA, CAALFM_C406840WA, CAALFM_C500790CA, CAALFM_C501930WA, CAALFM_C502070CA, CAALFM_C503110CA, CAALFM_C504480CA, CAALFM_C504610WA, CAALFM_C700810WA, CAALFM_C701030CA, CAALFM_C703990CA, CAALFM_CR02550CA, CAALFM_CR02590CA, CAALFM_CR04110WA, CAALFM_CR06680CA, CGA1, CIC1, CSI2, DPS1-1, GLE2, HSH49, HTS1,
KEM1, LSM6, MEX67, MRPS9, MSN5, NAN1, NOG1, NUP159, PES1, PRP22, PRP40, RAT1, RPL11, RPL13, RPL14, RPL2, RPL3, RPL30, RPL4B, RPL6, RPL7, RPL82, RPL8B, RPP1, RPS10,
RPS16A, SEC63, SEN1, SMD1, SMD3, SNU13, SUI1, TIF34, TSR1

Genes annotated directly: contributes to, IBA (4):
- SMX2
- LSM5
- SNP3 (Sm-like protein)
- LSM7

Identifier: GO:0003723
Parent terms: is a nucleic acid binding
Child terms with annotated genes: tRNA binding (24); RNA cap binding (6); double-stranded RNA binding (6); single-stranded RNA binding (22); mRNA binding (248); 7S RNA binding (4); snRNA binding (18); rRNA binding (30); snoRNA binding (16); RNA modification guide activity (1); ribonuclease P RNA binding (2); pre-mRNA binding (11); telomerase RNA binding (4); lncRNA binding (1)
